Organism: Homo sapiens
Source: miEAA, NPInter mature

microRNAs (57):
hsa-miR-3120-3p, hsa-miR-106a-3p, hsa-miR-656-3p, hsa-miR-376a-3p, hsa-miR-19b-1-5p, hsa-miR-580-3p, hsa-miR-501-3p, hsa-miR-3166, hsa-miR-3150a-3p, hsa-miR-211-5p, hsa-miR-766-3p, hsa-miR-559, hsa-miR-548n, hsa-miR-623, hsa-miR-548i, hsa-miR-548a-5p, hsa-miR-130b-3p, hsa-miR-15b-3p, hsa-miR-922, hsa-miR-548b-3p, hsa-miR-921, hsa-miR-487a-3p, hsa-miR-325, hsa-miR-548h-5p, hsa-miR-665,
hsa-miR-31-5p, hsa-miR-30c-2-3p, hsa-miR-548c-3p, hsa-miR-30c-1-3p, hsa-miR-193b-3p, hsa-miR-888-3p, hsa-miR-335-3p, hsa-miR-4268, hsa-miR-545-3p, hsa-miR-92a-2-5p, hsa-miR-204-5p, hsa-miR-149-3p, hsa-miR-154-3p, hsa-miR-892b, hsa-miR-3121-3p, hsa-miR-875-3p, hsa-miR-412-3p, hsa-miR-548j-5p, hsa-miR-4317, hsa-miR-3074-3p, hsa-miR-548d-3p, hsa-miR-590-3p, hsa-miR-548x-3p, hsa-miR-411-3p, hsa-miR-197-3p,
hsa-miR-549a-3p, hsa-miR-2116-3p, hsa-miR-548w, hsa-miR-103b, hsa-miR-20b-3p, hsa-miR-1225-3p, hsa-miR-376b-3p

microRNA set: MPZL1
